# RNA polymerase I core binding

Organism: Mus musculus
Source: Gene Ontology annotations
Aspect: molecular function
Evidence codes: IEA electronic annotation; ISO sequence orthology; ISS sequence or structural similarity

Binding to a RNA polymerase I core enzyme, a multisubunit eukaryotic nuclear RNA polymerase typically composed of seventeen subunits.

Genes annotated directly (2):
- Erbb2 (erb-b2 receptor tyrosine kinase 2): enables, ISS; IEA; ISO
- Spty2d1 (SPT2 chromatin protein domain containing 1): enables, ISS

Identifier: GO:0001042
Parent terms: is a RNA polymerase core enzyme binding
